# metathoracic tarsal segment 5

Organism: Drosophila melanogaster
Source: Alliance of Genome Resources curated wild-type expression

Fifth tarsal segment of the metathoracic leg. Proximally it articulates with the tarsal segment 4, and distally it with the pretarsus.

Genes expressed here (19):
- Gr28b (Gustatory receptor 28b): (adult stage, in situ reporter) PMID:24849350
- Gr36a (Gustatory receptor 36a): (adult stage, in situ reporter) PMID:24849350
- Ir47a (Ionotropic receptor 47a): (adult stage, in situ reporter) PMID:25123314
- Ir62a (Ionotropic receptor 62a): (adult stage, in situ reporter) PMID:25123314
- Gr5a (Gustatory receptor 5a): (adult stage, in situ reporter) PMID:24849350
- Ir56a (Ionotropic receptor 56a): (adult stage, in situ reporter) PMID:25123314
- Gr64c (Gustatory receptor 64c): (adult stage, in situ reporter) PMID:24849350
- Ir56b (Ionotropic receptor 56b): (adult stage, in situ reporter) PMID:25123314
- Ir76b (Ionotropic receptor 76b): (adult stage, in situ reporter) PMID:28099851
- Gr33a (Gustatory receptor 33a): (adult stage, in situ reporter) PMID:24849350
- Gr64f (Gustatory receptor 64f): (adult stage, in situ reporter) PMID:24849350
- Gr61a (Gustatory receptor 61a): (adult stage, in situ reporter) PMID:24849350
- Gr58c (Gustatory receptor 58c): (adult stage, in situ reporter) PMID:24849350
- Gr32a (Gustatory receptor 32a): (adult stage, in situ reporter) PMID:24849350
- Gr39a (Gustatory receptor 39a): (adult stage, in situ reporter) PMID:24849350
- Ir20a (Ionotropic receptor 20a): (adult stage, in situ reporter) PMID:25123314
- Gr89a (Gustatory receptor 89a): (adult stage, in situ reporter) PMID:24849350
- Gr64e (Gustatory receptor 64e): (adult stage, in situ reporter) PMID:24849350
- Gr43a (Gustatory receptor 43a): (adult stage, in situ reporter) PMID:24849350

Identifier: FBbt:00004718
Synonyms: T3 tarsal segment 5
Parent terms: is a metathoracic tarsal segment; is a tarsal segment 5
